# aryl sulfotransferase activity

Organism: Homo sapiens
Source: Harmonizome dataset GO Molecular Function Annotations 2025
Set type: molecular function
Association: gene-molecular function associations from curated gene annotations
Measurement: association by literature curation

Catalysis of the reaction: 3'-phosphoadenosine 5'-phosphosulfate + a phenol = adenosine 3',5'-bisphosphate + an aryl sulfate. (Gene Ontology, GO_0004062)

Genes (8):
- SULT1A1 (sulfotransferase family 1A member 1)
- SULT1A2 (sulfotransferase family 1A member 2)
- SULT1A3 (sulfotransferase family 1A member 3)
- SULT1A4 (sulfotransferase family 1A member 4)
- SULT1B1 (sulfotransferase family 1B member 1)
- SULT1C3 (sulfotransferase family 1C member 3)
- SULT1C4 (sulfotransferase family 1C member 4)
- SULT1E1 (sulfotransferase family 1E member 1)

Link: http://amigo.geneontology.org/amigo/term/GO:0004062
